Organism: Rattus norvegicus
Source: Alliance of Genome Resources disease annotations
Evidence codes: IEA electronic annotation

Associated genes (1):
- Sack1h (scaffolding CK1 anchoring protein H): implicated via orthology, IEA based on SACK1H (Hsa)

Disease: amelogenesis imperfecta type 3A
An amelogenesis imperfecta type 3 that has material basis in heterozygous mutation in the FAM83H gene on chromosome 8q24.
Identifier: DOID:0110055
Synonyms: ADHCAI; AI3A; amelogenesis imperfecta, hypocalcification type, autosomal dominant; amelogenesis imperfecta hypomineralization type; amelogenesis imperfecta type IIIA; FAM83H-related condition
Parent terms: is a autosomal dominant disease; is a amelogenesis imperfecta type 3
